PC(14:1(9Z)/20:4(8Z,11Z,14Z,17Z))
Homo sapiens, Harmonizome dataset HMDB Metabolites of Enzymes

Link: http://www.hmdb.ca/metabolites/HMDB07917
Set type: metabolite
Association: protein-metabolite associations by manual literature curation
Measurement: association by literature curation

Genes (77):
PLA2G3, PEBP1, PLA2G4D, PITPNB, APOA5, ATP10D, SGMS2, ATP11A, ATP11B, PLD2, PLSCR5, PLA2G6, ATP10A, PLSCR1, BDH1, PLD3, PNPLA6, PLD6, PLD1, ATP8A1, PLA2G2F, ATP10B, PLSCR3, PLCD3, ATP8B4,
PLA2G4A, CHPT1, PLA2G10, PITPNM3, PTDSS1, PITPNM1, PLA2G4B, PLD4, PLA2G15, PLA2G2C, PITPNA, PLA2G12B, PEMT, PLA2G4F, PLA2G1B, PEBP4, LRAT, PCTP, LPCAT3, ATP8B1, LCAT, PLA2G2E, ATP9A, ABCB4, PCYT1B,
PLTP, PLA2G4E, PCYT1A, CLC, PLA2G12A, SGMS1, SCGB1A1, PLSCR4, ATP8B3, PITPNM2, ARFGAP1, ATP8B2, ATP11C, LPCAT1, PLB1, LPCAT2, MOGAT2, LYPLA2, PLA2G2A, CEPT1, PLSCR2, CHKA, ATP8A2, PLA2G5, PLA2G2D,
PLA2G4C, LYPLA1
